Organism: Rattus norvegicus
Source: Gene Ontology annotations
Aspect: molecular function
Evidence codes: IEA electronic annotation; ISO sequence orthology

Genes annotated directly (1):
- Plekha8 (pleckstrin homology domain containing A8): enables, IEA; ISO

Further genes annotated to more specific terms (11):
- Cptp
- Pheta1 (PH domain containing endocytic trafficking adaptor 1)
- Mttp
- Pltp
- Pheta2 (PH domain containing endocytic trafficking adaptor 2)
- Pitpnb
- Cert1 (ceramide transporter 1)
- Gltp
- Gltpd2
- Tmem63b (transmembrane protein 63B)
- ENSRNOG00000064148

GO term: sphingolipid transfer activity
Removes a sphingolipid from a membrane or a monolayer lipid particle, transports it through the aqueous phase while protected in a hydrophobic pocket, and brings it to an acceptor membrane or lipid particle.
Identifier: GO:0120016
Parent terms: is a lipid transfer activity
Child terms with annotated genes: ceramide transfer activity (10); sphingomyelin transfer activity (3)
